dense fibrillar component
Macaca mulatta, Gene Ontology annotations

A structure found in the nucleolus, which contains newly synthesized preribosomal RNA (pre-rRNA) and a collection of proteins.

Identifier: GO:0001651
Parent terms: is a cellular anatomical structure; part of nucleolus
Aspect: cellular component
Evidence codes: IEA electronic annotation

Genes annotated directly (1):
- SNU13 (small nuclear ribonucleoprotein 13): located in, IEA
